ZNF606 (zinc finger protein 606)
Homo sapiens, ChEA3 tissue library, adipose

Content: genes co-expressed with the factor in samples of this tissue

Co-expressed genes (300):
THAP6, AVL9, ZNF791, FBXL20, MTPAP, ZNF585B, SCAI, ZNF595, DZIP3, RNF168, ZNF674, ZNF714, XPNPEP3, TYW5, CYP20A1, USF3, RRP15, ZNF790, MGA, KIAA0586, ARHGEF9, TOGARAM1, TTC17, HOOK3, MEIOC,
ZNF470, TRMT9B, MIA3, TTC21B, ZNF737, LIN54, BDP1, CLPX, UBR3, ZC3H8, PTCD2, PHF3, PPIP5K2, ATP6V0A2, ZNF141, ZNF431, TRIP11, SMAD2, NPAT, MBD5, ZNF780A, MAP3K13, USP33, ZNF555, ZNF562,
PCM1, TMEM106B, PXYLP1, MPHOSPH9, ZNF91, ZNF708, ZNF667, LRRC74B, SHPRH, MLH3, PCDHGA6, ZNF626, SAR1B, USP45, CEP350, ZNF347, ZNF225, SBNO1, ZNF134, LRIG2, TRIM24, CLCC1, ZNF780B, SPEF2, C17orf75,
AK9, TBC1D32, ZBTB25, KIAA1958, ZNF273, PCBD2, DRC8, BRWD1, CCSER2, ZNF292, ZNF660, TCEANC2, ZBTB8A, ZNF136, SPICE1, CCNT1, KDM5A, DMXL1, POU2F1, METTL16, ZNF440, IRGQ, AFG2A, ZNF623, ZNF639,
UBE4A, DICER1, SLC30A4, ZNF677, ELK4, CSPP1, ZNF587, DENND2C, ERCC6L2, APPBP2, ZNF493, TRMT5, ANKRD20A19P, ZNF264, DPH6, KRABD2, ZNF549, UBN2, SLC60A2, PHF20L1, XRN1, RAB3IP, GOLGB1, TMEM266, ZNF605,
ZNF776, CPLANE1, AAK1, TTC39B, POLK, TUT4, VPS50, CLASP1, ZNF7, CYB5R5, CATSPER2, ZNF665, ZGRF1, KIF6, ZNF280D, HELZ, DNAL1, EFCAB6, AQR, REST, THUMPD1, SPG11, CFAP251, ICE1, SDCCAG8,
DBT, ZNF451, TAMM41, EYS, ZNF200, CTC-479C5.12, CLASP2, ZNF891, TRDMT1, ZNF426, LYRM7, MDM4, RP11-10O17.1, SRFBP1, TSEN2, ALG11, RBSN, VIRMA, ZNF542P, SLFN12L, LRRC57, THAP5, ZC3H14, HTN1, PCDHA10,
PLEKHA5, TET1, ZNF782, USP25, PHC3, GABPB2, HUS1, VPS13B, FAM117B, KANSL1L, ZNF106, BTBD7, TMED8, AKAP11, ZNF321P, RAB22A, LRP6, ALMS1, DNAJC21, ZBTB37, NRDE2, TMEM41B, GIGYF2, ZNF800, ZNF81,
TEX9, ZFP14, USP8, CEP43, LRAT, AGO3, CTCFL, ZNF675, SPIB, CCDC30, CNOT4, ZNF713, KIDINS220, PUS10, TOR1AIP2, LONP2, RPS6KA5, DDHD1, TMEM33, NSD3, BRAP, ASB3, ANKRD26, PIAS1, CEP128,
ZNF808, ZNF486, CTD-2521M24.4, CAPS2, MCM9, MPV17L, GAB1, ZKSCAN3, RBM28, CA5B, GTPBP10, ZNF483, SLC52A1, GSTO2, ZNF644, PPM1D, ARK2C, SCAND2P, ZNF407, ATF7IP, BMPR1A, ZNF557, ZNF876P, PIK3C2A, ZNF621,
N4BP2, TRPM7, PUS7L, RSKR, ZNF814, SRD5A1, RUFY2, ATRX, CCDC66, VPS13A, ARHGAP28, FIGN, ARSG, NEK1, EYA3, ZNF283, ANKRD36B, TAF8, ASH1L, NAA25, TPR, JMY, AKAP9, SYNRG, GOLGA4,
LRRC37A3, ZNF615, ZNF773, RP11-274B21.1, DIS3, TRAF6, CLOCK, CCDC90B, RPL32P3, ICA1L, SWT1, YIPF6, SCLT1, ATXN7, SLC27A5, SPIRE2, BOD1L1, KAT6B, SHISA9, ZBTB39, TRMT10B, NMNAT1, FBXL2, ERV3-1, MED13
